Transcription factor: CDK8 (cyclin dependent kinase 8) (part 1 of 4)
Species: Homo sapiens
Database: TFLink, small- and large-scale evidence

Targets (14379):
VPS51, SMG1, HEY1, MNT, SLC24A4, BECN1, ETFB, VSTM5, DRAM2, WDR11, CTSS, APEH, LOC730098, POLB, AGPAT1, ARMC6, SCUBE2, MPV17, ZNF486, RNF169, ADSS1, SOCS7, ZNF790, EXOC2, RNF139,
TBC1D23, NDUFA10, CD300C, FCRL2, BLOC1S6, ADPGK, SMC4, CPTP, ZNF609, ANKRD49, MZT2B, TMEM140, BMF, SEPTIN5, SH3BP1, VPS4A, ZNF470, YOD1, PTGS2, ATF6B, S100B, FSCN1, PEX16, TRIM8, SLC22A17,
TTC28, C4orf51, ACTR1A, SLC30A3, SLC25A43, SIRT1, ZBTB3, UBE2A, EVPLL, HABP4, ZKSCAN8, HOOK1, SNUPN, TMCO6, ZFPM2, FKBP2, CDKN2C, BORCS7, KLHL26, POP4, CSTF3, AMACR, NXPH3, CCDC117, CCL22,
DAPK3, PIGZ, CDHR2, CABYR, DCK, OCIAD1, COPS2, SHC4, TRGV8, KLC4, SLC22A16, MAP3K7CL, GZF1, FLI1, KGD4, JAZF1, PHAX, ADGRL1, PPT2, TNFAIP8, COPG1, DYNLT3, CNEP1R1, RPS6KA1, CHI3L2,
KCNMB3, ZFP1, PTMS, ZDHHC6, TYW5, UHMK1, LSM14B, GRB14, PWWP2B, CHST15, PSMB4, PCGF2, RPS11, MTIF3, VSIG10L, MCM6, PTBP2, PAFAH1B2, TMX3, STAT5B, AGBL5, TYSND1, SMARCD2, TRIM69, RAB8A,
TAF9B, TADA3, RAB18, PCM1, HOXB3, NCOA7, ADGRD1, TMED5, WDR74, INVS, MBD3, FUOM, MCMBP, GAS2, B3GNT2, NABP1, HOXC12, CIP2A, FLYWCH2, TMIE, FCRLA, VIPR2, ZBTB32, EIF2AK3, EDA,
CLSTN1, DYRK4, TIMCC, HNRNPF, SARAF, PLPP3, ZNF850, ABCB1, RNF180, NTN1, ALDOA, POLR2A, AAK1, NUDT21, UBTD2, GTF2H4, KIAA1671, CATSPER1, CRYZL1, ATOH8, SPI1, PRUNE2, GMEB2, ZNF541, PEX3,
CHP1, ACVR1, RSU1, CLEC11A, SLBP, ANKMY2, FHIP1B, TGFBR3L, KLHL29, PEX39, AP4E1, KRR1, ANO8, EIF2AK1, MAPK6, CPNE8, CCT4, LARGE2, LARP7, TRAPPC14, KDM4A, ZMYM2, CORO1B, SS18, ZNF607,
FASTKD4, TTYH2, STAT3, ZNF740, PCDH12, TLE5, TMEM200A, BCL3, WWOX, NEDD4L, FAM131C, NEK3, PIK3R5, LOC112694756, ZNF888, YBX3, SPACA9, ARID5A, PPIA, PRKX, HACL1, LAMB1, HAUS5, ZBTB21, TGS1,
PLAAT3, NDUFA7, GCA, RELL1, RRP36, CYBA, DIPK1A, ANKRD52, HIKESHI, UBE2W, ZNF891, TSC22D1, HDAC7, HERC5, ATP2A3, LRPAP1, HADHB, TLK1, MARK2, SMIM5, SLC29A1, ACP1, INTS4, WBP4, SIDT2,
C1QBP, LRRN4, GSR, PYCR3, SNRPA, EAF1, PGRMC1, PPY, IFNGR2, ABCF2, ABHD8, CDKN2A, ABCB7, TRAV39, RAET1E, ISG15, AIF1, CCDC149, TOMM20, MPZL3, ST6GAL1, MRPL30, PPM1K, CHCHD4, SH3BP5L,
UVSSA, MAP4K3, SLC22A23, DEDD2, RRAGC, HVCN1, NAB2, USP27X, ARMC8, PNISR, FAM111A, ZNF572, PDCD1LG2, TBL3, XIRP1, CHST6, SPNS1, MED30, TSC22D2, RAB12, CCDC13, QKI, PEAR1, INF2, SUPT4H1,
GREM2, ENG, AP1S2, RTN3, RNF103, FOXD3, IDNK, TRAV40, HERPUD2, CBX8, FARSB, BRD2, ZMYM6, HTR6, STK38, KDM5D, C5orf52, ACTG1, SYNM, OR14A16, EMG1, OCRL, AMER1, ZNF582, ZNF562,
UQCC5, PPM1G, FAM234B, RPL34, UBL4A, PAFAH2, TRAV23DV6, LIN7A, ZNF354B, SERTM2, RPL10L, KDM5A, LMAN1L, CFAP20DC, DIDO1, UBXN2B, PROCR, ZFPL1, MYZAP, MAVS, VPS4B, GLUD1, WIPI1, CIB1, CUTC,
SLC22A15, POU3F1, ADAT1, RCVRN, TUT7, CHMP1B, PIGH, TMEM138, KBTBD8, RAB5IF, CIPC, TSPAN31, SIAE, STAT1, C7orf57, PLEKHF1, ZNF428, GDI1, KDELR2, WDR49, CCNL2, PCNX4, MDH2, AKAP17A, ZBTB46,
CD2BP2, GOLGA2, CA7, ALG6, CINP, SLC35D3, AQP6, KIAA0586, EEF1AKMT4, CCDC112, TMEM42, HOXD12, SLC4A1, BCL7B, LIG4, INHA, MXD4, UNK, RNF123, MGAT4A, C21orf91, EFEMP2, ATP8B2, CRYBG2, TFE3,
GPR18, RRAD, EIF4A1, SH2D7, AOPEP, RAC3, FIBIN, CLCN1, LYPD5, ACBD6, NOP58, PATL2, RHPN1, TMEM82, CRCP, TNFRSF10A, TRIM11, IWS1, ANP32A, ANKRD36C, VPS16, ARFGEF1, MUS81, MYO7A, NDST3,
GXYLT2, VWA5A, TTBK2, NNT, MRPL14, CFAP210, SLC25A24, MTHFSD, IRF7, VSIG10, TMEM79, ARHGEF2, SRGAP1, CDKN1A, QDPR, DUSP19, PGBD1, RPS4Y1, SAMM50, AVL9, TSPAN10, ST3GAL6, REXO5, TRIM40, APOBEC3F,
OOSP1, TRAJ9, FBXL3, CAPN1, USP21, ULK3, VPS13C, ZNF529, PACRGL, MAP3K21, C6orf136, UQCC3, FIZ1, NUDT6, PPP1R11, HPS3, H4C1, RPL13A, FUNDC1, WRN, LOC402624, FIBP, CDK2, ZBTB47, ITLN2,
ODC1, ATP5PF, ACTR8, SF3B6, RAPGEF3, ARL11, ZMYND15, NOD1, FAM3D, ZNF229, TLX2, RASGRF1, CCDC88C, PTAFR, ZFYVE9, CCR3, KLRG2, MDK, SDHC, ANTXR2, TLK2, ELAVL3, SCN4A, ABCG4, TMEM43,
CDC20B, IFFO2, ALDH1A2, APAF1, DPM3, HDAC6, ZAR1L, SDC4, PA2G4, ZNF134, SAMD11, MCPH1, EMB, KLC3, RIC8B, SLFN12, PTPN2, TLR6, PPP1R27, RIN1, KRT13, BRMS1L, MPZL1, CCNJ, SLC1A1,
NUP188, TBC1D8B, APC2, URB1, YRDC, GSE1, TSKU, TTC9B, HIVEP3, MORN5, PDE8A, STAC, TLE1, GFUS, NRBP2, MGAT1, N4BP1, SRCAP, ANXA2R, TMEM234, OR4F15, FAM221A, ANKRD13C-DT, TMEM14B, SMAP2,
CYB561D1, ASPH, TRADD, EEIG1, SLC31A1, HBEGF, PCBD1, NUDT18, KCNE2, ASCC2, ZNF474, PFN3, ZNF589, GPR174, ZNF496, NEMP1, ANKRD11, AIRE, LST1, DAXX, HSPE1-MOB4, ELL3, KBTBD4, CFH, LY6G6D,
MTERF3, ALAD, URGCP-MRPS24, DDX17, YY1, MAPKAPK2, AMIGO2, TP53TG5, BEND7, KLF9, ZNF43, TFAP2E, H1-5, LAMP2, SLA, CC2D1B, CENPS, HMGB2, RASA3, CACNG4, RFPL2, ANXA9, MBOAT4, FN3K, KIAA1328,
FGFR1, ZNF780A, TOR3A, UBR1, THAP11, RWDD1, DUOXA1, BAG3, GTF2H3, PHAF1, LYPD6, CYP2J2, NRM, ARHGDIA, FBXO47, PET117, NUSAP1, PPOX, OXSR1, CFAP74, PTRHD1, CLN5, CTCF, ASPHD2, POP7,
NAP1L1, MCRIP2, XDH, DQX1, DDX47, NFE2L2, ZNF221, FNDC5, GBX2, EPHB2, MRPS9, ATP8A2, APOBEC1, FCHSD2, COX7A2L, STON2, VOPP1, IDO1, ZNF300, RPN1, SRSF4, DCP1B, C1orf159, MAPK1IP1L, NHLRC4,
NOVA2, TRPM6, PAFAH1B1, TMBIM4, ATP5MC3, ECI2, UBASH3B, HCK, RAC2, SLC25A39, TRAPPC11, ADAMTS6, NAB1, RPL32, MORN2, CALM1, HNRNPUL2-BSCL2, LRRC74B, PDK4, EDC3, ATP6V1E2, ME3, DNAI3, PTCRA, C2CD2,
VPS37C, JARID2, NSMCE2, NOB1, PDGFC, FOXD1, SETDB1, MRPL46, ZNF217, CPNE3, PDIK1L, TIMM9, RAD51, ELMO1, KLHL18, DUSP15, NR1H3, PINLYP, SNX20, ILDR2, UFC1, TMED2, CHIC2, CD163, UPF3B,
ITGA5, CKS1B, KYNU, TNS1, MTA3, CYREN, SYTL2, TMEM256-PLSCR3, YAF2, CCDC6, PAAT, EIF3G, TP53BP1, PAIP1, GPR153, MARCHF7, ATG16L2, CCDC63, MYOT, PARD3, ACSS2, OR51B5, CHCHD6, PADI2, PTPN14,
ZNF48, PDE3B, TRAP1, RAI14, RHOQ, CD80, AURKB, TMEM14C, HACD1, GNAZ, SIAH1, TRPC1, PIGG, CELSR2, ZSCAN16, DHX15, TMEM131L, MCTS1, SLC37A3, INTS2, SRD5A3, ARHGEF1, QRSL1, SLC23A1, DNAAF4,
MMADHC, MACROD2, ZFP90, PLEKHJ1, STRADB, APOL3, AP1G1, STPG2, FDX2, OLFML3, RGS20, TM9SF3, VIT, ARL14, GTPBP10, RPL11, AP5S1, PLEKHM1, PPP3CC, ARPP19, GRIN3A, DDO, KDM4B, EIF5B, BIN2,
RNF157, ZNF354A, MRPL24, PIGT, RPS3, CFAP58, ZNF596, TMEM275, DGKZ, LCP2, F11R, TNFRSF10D, ATP5MC1, ATG7, NDUFS7, RC3H1, SNX2, ANKLE1, ZNF292, CELSR1, EBF2, SMIM14, RNF38, ADGRF1, RBM39,
IRF8, THADA, RNGTT, LY6K, KLHL22, ERC1, DDI2, PAX9, GNAI3, CCDC88B, FAM228B, RADIL, SLC35F5, CHTF8, EFHD2, PDE3A, LIMD1, VAPB, PABPN1, ATXN2, UBE2C, CRK, MAN2A2, NUFIP2, SERTAD4,
DYNLRB1, DISP2, CARD6, TIMM21, CAMK2N1, BLOC1S2, LACTB, LRRC45, ERAP1, ABHD13, RASL11A, OBI1, PHC2, SRFBP1, SPTLC2, TXNL4B, CAMK2G, LRP4, RALGAPA2, TMEM63A, MSH4, FGF11, DBNDD2, ADM2, SEZ6L,
KCTD10, YIPF1, SMC1B, MST1R, CD72, TMEM201, EIF4EBP3, CREBL2, RPRML, NNMT, XCR1, TNFRSF11A, RFESD, SPG7, DCXR, HNRNPM, VPS54, HAPSTR1, HASPIN, ZG16, ZNF160, DHX58, UFD1, SESN2, HPF1,
NRROS, LY6G6E, HLA-A, WDR46, SERPINB8, EIF2AK2, GBA1, DROSHA, KCNH3, SOD1, CLEC9A, ATP8B1, EPDR1, CUTA, MAGED2, TIAL1, LDB3, PRR14, EME2, L3MBTL1, ARL14EPL, AMOT, CIMAP3, NUP85, NAPA,
ZNF512B, HERC6, BCAP29, SDCBP2, BUB3, ORC3, NICOL1, CEP95, NAXD, TBC1D15, USP3, KCNN1, ZBTB7B, IL1B, TRABD, CLCN2, ZFYVE28, RNF40, MICAL1, TMUB1, BDKRB2, ERCC6L2, RIMS3, ZNF215, PADI4,
IL15, PHLDA2, CCDC86, PEAK1, CTH, RTN4R, ITGB1, METTL14, ENDOD1, FXYD2, MED17, SCAI, EEF1AKMT3, RNF168, XPR1, TRAJ61, ZMIZ2, DEAF1, PLK3, RPLP1, COQ2, NCOA4, CTDP1, TNIK, CPSF1,
GULP1, ICAM4, COCH, SLC19A2, ATL3, RAD50, NMNAT3, UHRF2, HOXC13, DHFR2, CMTM4, GRB7, A3GALT2, LRRCC1, NTN3, ELOVL7, RAB28, CEP89, KASH5, RGS12, OGFOD3, TNFSF15, TSEN34, CEP57, UPF2,
FKBP8, LGALS2, H1-10, C3orf86P, PSMC1, IGSF23, NEDD8-MDP1, EMC2, FASTKD5, CNOT9, HOXA3, UBE2O, GDAP1, MRM2, CADM4, FOXQ1, PRRT4, DHRS4L2, CFDP1, TAF13, IL18, HELB, CTU2, RPS6KC1, TM4SF1,
HSD17B10, EFNA4, ZFAND2A, RNF126, YTHDF3, CASP6, NEURL1, GCFC2, MTHFD2, SH3BP5, RNF182, VEZT, ACTR5, FBXW2, STUB1, FCGR2A, AP3M2, ATP5F1E, MR1, AP2S1, EIF4A2, ATAD2B, LSM5, CASP7, PDCD7,
TPST2, PDF, AOAH, TMEM161B, PIGM, BMS1, PPP1R12C, PDHA1, ANKRD34A, ZNF559, KDELR3, CACNG7, ARHGAP42, MRAS, WNT5B, GLIPR1L1, BOD1L1, S100A11, DHX33, SPINK8, TRAV21, COL9A3, CRABP2, PRH1, IQGAP3,
PCDHAC1, LRRTM3, LMBR1, SH3TC2, C5orf15, BAG2, ZNF232, CENPI, SLURP2, TBCCD1, CTBS, SPN, LYZ, CDK11A, TMEM39A, DDIT4, IGHMBP2, MED13, SOX2, PDGFA, NPAS2, FGGY, GP9, ZMYND11, HNRNPU,
ABCA7, PRSS3, TRIM4, ZNF32, IER5, MSI1, ZDHHC16, GTSF1, ST6GALNAC6, GGA1, ATRN, GSN, TAOK3, ZNF117, SSBP2, NQO1, MKRN2OS, GOLGA8B, ZNHIT1, CDC42BPB, NIP7, AACS, SLC30A9, RASGRP3, CPLANE1,
PIF1, CNGA4, APRT, ARMC3, TMEM150A, UXT, NFATC2, PEPD, ZNF670-ZNF695, FAM171B, RGL3, APOBEC3G, GGCX, KATNIP, DENND5A, PGM1, HERC1, PPIB, SNTA1, TSPAN3, MPL, MTMR10, KLRC2, BBS4, FYTTD1,
GPR88, LIPA, IQGAP1, IFI16, CCDC137, SLC1A5, WDHD1, MAP3K20, SEMA4G, KLC2, ERICH6, GPR157, TTL, PRR16, ZNF746, METTL2A, CENPA, CCDC116, RAB3IP, RPS25, IFT74, APOOL, DHX36, KRT82, GPR137,
POC1B-GALNT4, NR6A1, LRATD2, ZBTB26, NAPB, SKIC2, DSN1, ZNF22, UTP11, AP3D1, HES3, NFIC, MAP2, PHLDA3, PSMC2, GIMAP1-GIMAP5, KRTAP3-1, TRIM67, PKD1L3, CTBP1, UPRT, PARL, AKIRIN2, CDV3, PI4KB,
WDR38, PMPCA, TAGLN, KCNK10, FMO4, SUMF2, HEATR3, ORM2, ARMH1, ERLIN2, ZNF335, CXCR5, MYNN, ZFP62, MDM2, TBC1D1, MKI67, RGS9, DCLRE1B, SYPL2, IFITM3, METTL13, SLC7A6, TBCK, MAP1LC3B,
MLST8, SSRP1, HSPB8, AUNIP, BRF2, GRK2, COG5, STAP2, WBP11, WDR75, MCF2L2, SLAMF8, FOXK1, JPH2, TMEM63B, ZNF177, CC2D1A, ZNF629, GOLM1, ARMCX3, NLE1, DNAJB12, PFN4, STARD3NL, ADAM8,
RPL9, PPP3CA, DCBLD1, PDE4DIP, DYNLT2B, VPS29, KIAA1958, POLR3GL, RNFT2, OTUD6B, BRMS1, TUBGCP4, MYPOP, MTHFD1L, TMEM271, ZNF584, ZNHIT6, HIVEP2, RRP8, ADAT2, RBIS, BRD8, LTV1, USO1, MDFIC,
DHX57, LATS1, EPB41L5, PGM2L1, MLXIP, KIF14, DHRS12, NT5M, IFNAR2, ZNF394, BBOX1, ARHGEF9, NAGA, RBM20, HSPD1, HAAO, RTF1, ADRA2A, TRMT10B, VRTN, SMPDL3B, STAT5A, SOAT1, WDR18, NPRL2,
PLTP, SFR1, AMPD2, EBPL, PABPC4L, SREK1, RPGR, GBX1, SYVN1, RNF25, PODXL2, DCUN1D2, ICA1L, ROMO1, CD164L2, APOA2, MFN2, RIOX2, PLA2G4B, MTA2, ABLIM3, RAD21, N4BP2, ADRA1D, ANGPTL2,
DRC2, RPL15, CCDC182, GASK1A, EI24, TSSC4, FIS1, CMC4, NFYA, OSBPL5, CD300LF, MRPS23, KLHL41, DMKN, ATP5MF, SMNDC1, GPX4, MRPS18C, CAPS2, CYP11B1, DCUN1D1, WWC1, TMC6, ADRB1, ODAD1,
SMIM7, ADNP2, PXDNL, SMC2, ARF3, NCMAP, TMEM67, IFI35, RAC1, VPS33B, LPCAT4, PXYLP1, SVIL, ALDH5A1, JAG1, TEX14, CD36, MEIS2, KLF2, AP1AR, RAD9A, ARNT2, RSPH6A, RNH1, SPEN,
SPACA5, PHYHD1, AJUBA, CAB39L, CNBP, MRPS17, DNAJC2, TEX264, REEP3, MSH3, TEX30, SPIN4, SPRYD7, ING2, PSMA1, TNS2, PWWP2A, PTK7, SOCS5, TBC1D22B, KIAA0825, PRPF38B, C6orf89, WDR26, CELF6,
RSL1D1, CDK4, NLRP2, NEMP2, ALKBH4, AGO4, COLEC11, TAPT1, ERG, ENC1, CHN2, ADGRB1, SPINT2, HSPA6, C2CD4D, PGGHG, ENOX1, DYRK3, ZNF283, PPIH, SLC25A23, THTPA, OGG1, ERCC2, SPIN3,
MAPT, DPP3, KCND3, PITX1, MTCH2, FRYL, LIPT1, FHOD3, DNAJC13, VMA12, ZRSR2, OSBPL1A, CTDSPL, CRB2, DHFR, ITIH1, DNAAF6, GPC4, TERF2, KLRC4-KLRK1, COQ3, LILRA4, GLYATL2, SNAP29, FBXO44,
IRGQ, ZMYM1, TRAF2, ABHD11, CRB1, CXXC5, CEP76, LYPD3, PRADC1, RHEX, FAM177B, ANOS1, PCSK5, MUC1, ELK4, ACER3, MARCHF9, SPTBN5, FAM156A, AMMECR1, NUMBL, KLK13, ZBTB40, MDS2, KCNT1,
PDZK1IP1, C20orf203, CREM, PTPRU, BLVRB, BSND, S100P, TRAJ31, LMBR1L, HSPG2, PNKP, UBE3C, CLEC16A, RTN4IP1, SWSAP1, SPINK4, KLHL12, TEX48, NLRX1, PPP2R5C, ARHGAP10, AHSA2P, RAD23A, BAIAP2, CDHR1,
PACSIN1, AXL, KLHL2, ABI2, HSD17B2, AP1M2, NACC2, AFG1L, ZNF763, NBPF12, FARS2, PRR34, H2BC15, SIM2, SKIL, TLR4, YIPF4, ARFGAP1, AHDC1, NAV1, TRAJ10, IGF2R, TMEM100, ELF4, TTLL1,
KIAA0513, MAN1A2, STAR, LYSET, ACYP1, NFXL1, DIP2B, MIA, ACYP2, CDC37, ERMP1, ARL8B, ZNF146, CDC42EP1, INHBB, HOMER1, KCNE1, CEBPE, CSGALNACT2, SRP9, PTPRG, PSME4, SERTAD2, KDM6B, SLIRP-OT1,
NCAM1, NSD2, ACO2, FABP5, THEM4, ATAD5, KCTD17, SLC30A4, PTPN3, EIF4E2, KCTD20, CD226, DNAAF2, ARRDC3, HCAR2, GPR108, CHAF1A, PSMA4, GOLT1B, NFATC4, IGLC1, MYOM2, SCARA5, PRPF38A, ZXDB,
SCUBE1, CYB5R3, TTI1, RXYLT1, ZBTB45, PGAP3, EIF3D, HAS2, ARL5C, ADGRL2, PPP2R3A, PLEKHA8, TRAJ42, ASXL1, SLC41A2, PWP2, TMEM102, GARIN2, SOBP, MAGED1, RPS16, RAB23, SCRIB, NAAA, SNX25,
ART1, FANCM, GPN3, LONRF3, C4orf46, C22orf42, GPR146, CASP9, MSANTD2, ZCWPW2, MBD3L1, ARHGEF28, GPALPP1, PLSCR3, ADAM19, PLXND1, GGACT, LRP1B, RGS1, UFL1, INTS10, POPDC3, IKZF3, ASB16, HELZ2,
SNAPIN, DTD2, ZZEF1, NID1, MED10, RPL7, BSCL2, MAP3K7, HOXB2, PELI2, CCDC163, ACKR4, CSF2RA, MPHOSPH9, LTK, PKMYT1, TPBGL, FUCA2, DOT1L, CALM2, SLC35B1, CFAP184, CA2, PIERCE2, STRBP,
NDUFS2, TBX3, MAGOH, DLX6, DOP1B, VPS45, USP10, MYO5B, ACOT6, MCRIP1, LSM12, C3orf52, SEL1L3, SSMEM1, RICTOR, ATXN2L, TMEM164, CCL4, PRMT2, SLC25A36, TNNC1, DGKE, ANTKMT, TNFRSF10B, BLOC1S4,
ZNF223, GLCCI1, MGRN1, AKAP10, NIPBL, GSTCD, KLHL36, ATG3, RTP4, RO60, DPF3, CHRNA1, HTR7, DYNC2LI1, SYT10, MVP, CD209, SNN, VAMP4, XKR8, TIGD6, DUSP5, ABHD6, DMWD, TRIP13,
ZNF708, ZNF618, TBC1D5, FBXO17, MYEF2, ATP5PD, SHMT1, ZDHHC13, GNAO1, ANPEP, PRKCQ, STAT2, RPTN, NR3C1, SNRNP25, BANK1, KIF1B, RAB17, SELENOO, SNRK, PSMA2, AKIRIN1, TENT5A, CACUL1, ANXA4,
ZNF154, EXOSC3, CEBPZ, CLDN11, SLC6A19, EML3, SMYD3, BCAT1, ESPL1, CDHR3, CD9, CDR2L, LAMA5, KCTD6, TMEM212, CCDC80, PPP2R5B, CRKL, ADGRG3, SLCO1A2, CYB5B, XRCC4, OPN5, IGF1, VPS13A,
LRRC46, TGIF2-RAB5IF, RAB3GAP2, NRG4, CHD4, SKI, GRPEL1, WDR5, PDE5A, ZNF717, NPM1, RHEBL1, SMAP1, PAOX, B2M, MFHAS1, SQOR, GTPBP8, KREMEN2, BAP1, SYNGR4, NLRP4, PCSK6, NEK1, STK11,
SETBP1, UBA2, SAMD9L, POLR1G, BLM, CREB3L2, TBC1D7, LHFPL5, UNKL, CGN, FAM194C, LIPT2, VASP, BANF1, SLC9A8, FRMD3, ABCD4, RGMB, ANKS1B, MEIOB, ZNF764, IAH1, SLC9B2, GRIK5, APOD,
WSCD2, HEATR1, DPH1, TRIM5, ULK4, GLYCTK, PRKCE, ZBTB14, INSRR, MRPS14, MYO1G, ONECUT3, TMEM272, ZNF772, ZER1, HEXB, DCTPP1, MARCHF2, CD46, C12orf43, SYNGR2, GPR155, TRMT10A, ATG4C, DPAGT1,
LRIG1, STKLD1, NCK1, FARP1, JPT1, AHNAK, SPDYA, PIGV, MYCT1, PILRA, MAMSTR, SNRPF, SOCS2, KIF3A, PPFIBP1, EGLN3, LRRC31, SLC9A1, GPANK1, DPP8, XKR6, ZNF500, PTRH1, MICU2, ENPP7,
QTRT1, CCDC40, BMI1, ATP2A2, ACOT7, DUSP28, RPS12, DNAH10OS, CSRNP1, CPAMD8, KIT, SH2D4A, CASP1, TMF1, STRAP, SLC7A7, RPL13, SCP2, WAS, PBRM1, TMEM184A, PDZD9, SLC38A10, AMPD3, COL20A1,
LCORL, EPN3, RIN3, BLNK, PPP2R3B, VXN, OGDH, PRPF8, IMPDH2, MORN3, WDR20, SH3BGRL2, LONP1, POPDC1, RGS13, PEX12, ARID3A, SMIM30, HIBADH, SUMF1, THRAP3, EZH1, ETV5, BTBD2, MAGEH1,
SPAST, FLT1, PARVB, TOR2A, CDC7, ULK1, SLC25A30, NGEF, PSORS1C1, PDGFRA, PRKRA, CKS2, KCNJ4, HTR5A, SYT14, NCCRP1, JTB, KIAA1614, HSF2, OR52K1, UCP2, LDB1, MRTO4, AREL1, IL10RB,
ASTE1, GCLM, TXLNB, CIITA, DNM2, EPHA1, MINK1, MIF, STX1A, C1orf74, WDR27, TRIM23, WASF3, GIPC2, FADS2, DOCK10, GPR21, TRAK2, SULT1C2, SLC35E2B, TRIM65, SEC61A2, CYTH4, LRRC63, PPP4R3B,
ZNF488, ARL8A, SLC27A4, SPATA13, STXBP3, RAVER2, TMEM87A, ELF3, H2AJ, LDLR, KCTD8, CHKB, CACNG8, IFT80, RAB27A, CMTM3, ALG11, ATP6V0E2, CHPF2, ZNF224, CBX1, B9D1, POM121C, IFRD1, RFC1,
ZFHX2, EPG5, COQ7, DHX32, TMEM222, MORF4L2, MSH2, ABHD17C, PRKRIP1, FKBPL, ERBB2, SLC6A6, FBXL19, FAXDC2, VSIG10L2, MTSS2, SPHK1, MIEF1, ZNF736, GAS2L3, PDK1, SLC25A20, GAB1, KNTC1, MAP3K8,
RPL18A, PTGDS, GGT7, APBA1, PSMB9, TMEM182, RAI1, ATF7IP2, TAF2, ZSCAN29, MEGF10, GFY, GOLGA3, KCNE3, GDPD1, SQLE, SIKE1, FCRLB, PGLS, NMRK1, RPL36AL, CEACAM21, ELOA, HNRNPUL2, ENPP4,
SPIRE1, C9orf43, AHNAK2, CPEB2, B3GALT2, ABCC5, NRN1, ITGAE, E2F3, NADK, SLC10A7, MINDY4, PSMB6, IMMP1L, PSME3, NEK9, POLR1A, LMF2, MICOS13, METTL3, COX7C, CXCL10, EDC4, HSPA9, VMA21,
CASP2, SLC25A42, MACC1, FCN1, TTC32, ASIC1, R3HDM1, SPATA1, USP22, MSC, GGT6, SLC41A1, ST3GAL2, CFAP69, FGD3, FBXO43, CYB5D2, MTRNR2L1, GMIP, PTPRN2, NR3C2, RALBP1, RPL19, MICB, PBX3,
TTC9, TAS1R1, CPA4, CAT, KMT5C, GNG13, MIS18BP1, ANO9, MICAL3, PPP1R35, FASN, NKPD1, POLR2H, PPP1R2, TRMT6, SLC12A9, AFDN, TMEM38A, RMDN3, MTHFD1, JPT2, SFXN5, BIRC2, FAM131A, CDPF1,
PDRG1, FRMD8, DDX19A, AZIN2, TBCD, TRIM14, CCDC110, SMAD5, HOXC6, IGLJ5, UBN2, TRAJ7, SERP1, KIF23, ACADS, SERINC3, LZTR1, CIMIP4, CELF5, STK32C, LRIG2, GRK6, SCRN3, ORAI2, TFCP2L1,
PGK1, RMND1, BDH2, CCNT1, ARSD, VLDLR, GPI, TSPAN15, THOC2, SPA17, RNF31, LYL1, CPQ, MLLT6, ITGA2B, TRAJ53, CERK, IL3RA, TNFRSF10C, CCDC42, CD2AP, EFHD1, SIGLEC6, SF3B1, NATD1,
CSNK2A1, SP5, ZGRF1, MTFR1L, EMCN, TMEM38B, RPIA, KXD1, MYOM3, PTCD1, ZNF530, CCDC25, NADK2, TRIM66, CFAP298-TCP10L, SLC31A2, ANGEL1, IST1, HBG1, CHCHD10, ECE1, TIMM22, LOC441493, SELENOK, PCMTD2,
AHCY, GXYLT1, SLC71A1, LIMK1, AAGAB, CCDC186, CARMIL1, REPIN1, EIF4G1, STARD13, PKIB, TMEM95, RAB33B, DOCK3, ATF3, YEATS4, TNFRSF11B, HOXD11, TMEM129, RFX5, POGLUT2, ARHGAP4, HSPB6, NIT1, COA8,
NXT2, ENTPD2, NR2F6, BCDIN3D, FBXL5, DPH2, GNLY, NDUFB5, RASGRP1, ADAM9, GON7, LAMTOR3, MIEF2, HOOK3, FBXO9, PRM3, FAM216A, PCID2, VNN1, GTF3C1, PMAIP1, COXFA4, NANOS3, GAREM2, CTNNAL1,
GDPD5, BLTP3A, ALDH1L2, HMCN1, MANEA, ANAPC11, BMP2K, WDFY2, GATAD1, KCNIP3, ADPRS, PKHD1, ETFRF1, PCSK9, SUPT16H, LPIN1, LRP2, FOXF2, RABGEF1, MPP1, RPS7, MIEN1, NUP107, KLHL11, COX7B,
ASB6, THOC5, PPME1, DNMT3A, RBM27, SDCCAG8, NTPCR, EYS, ENTHD1, EFCAB5, ZSCAN10, REXO4, ATXN7, CENPF, LRRC75B, LARS2, HOXB8, OPTN, VARS2, HEXD, HOXC10, IL36RN, IGLV2-8, NTHL1, MARCHF8,
ADGRG6, CMSS1, C11orf97, SPOUT1, FBH1, MAOB, DNPH1, METTL27, PSMB1, YJU2, SRSF2, NXF1, GRID1, APOE, ETV7, SLC48A1, RNASET2, TMC8, CIB3, INMT, IGF1R, MINDY2, RBFOX2, AGO2, BCS1L,
MRPL51, HSPBP1, ATRNL1, MSANTD3, SNAI2, PSMC6, CAMTA2, GNPDA1, SMIM10L2A, PLCD3, HOXB4, FRMD4A, MT1X, RIGI, MEAK7, PRF1, ANKRD29, RFLNB, GATM, ATL1, YJEFN3, UBE2D4, TMEM39B, EBNA1BP2, DEPTOR,
LAD1, GJB3, RBBP8NL, POLA2, PIWIL4, MMP17, CREG1, OTUB1, SSR4, CNR1, RBP7, KLRC3, RHOA, CDKAL1, SCRT2, TSLIG3B, GOLGA7B, RPS2, COX6C, CERS5, RASSF3, PLS1, RADX, DPP7, ZMYM5,
GPR35, NDFIP2, CES4A, CPD, CCDC174, SMARCAL1, RPP30, ENDOV, TALDO1, SHISA4, KIF2A, UBE2T, MPHOSPH8, GPHN, NKAIN2, DERPC, BTBD10, UBALD2, LDLRAD3, PCDHGA5, MS4A1, ANO5, IGLJ1, MRPS31, ARID2,
MRPL11, PAIP2B, RPS18, DNHD1, HOOK2, ZDHHC21, IFITM1, CLK1, PARVG, MYEOV, UGCG, FBXL20, ARL2, SPECC1L, TPPP3, ATRIP, LRRC75A, SOCS3, DIS3L2, GORASP1, CDC34, RAB3C, LMBRD1, TRMT11, DCTN2,
PDIA3, PTPRH, MIS12, CSTF2T, TGFBR1, DIO1, PARP6, ZNF253, GPSM1, NDUFB3, UQCR10, ZNF329, SAT2, FAM193B, PCDHGB2, MITD1, WDR7, KRT72, GABARAPL2, ALG10B, TIGD7, GPR52, MYL7, LGALS8, PPP1R9A,
DAB2, LAMC1, ZNF322, STEAP4, VASN, ZNF814, SS18L1, BUD31, GLB1, EEA1, ZNF302, PRR4, HORMAD2, C3, ZDHHC4, TCAP, ZNF747, CCSAP, ZCCHC10, SF3B2, TGDS, PREP, IL1A, TIMP2, U2AF1L4,
MED4, SEMA4B, ZBTB39, ATP12A, SENP7, MALL, TRPM8, SUSD1, JUP, DLG2, LGR5, CEL, TLE6, JAKMIP1, HIPK3, CALHM5, C2CD3, IDH1, GATB, ZKSCAN4, NUP42, ZNF324B, ZFR, MBIP, ZNRF1,
NEIL1, DNAH10, SLC39A4, SNAI3, GNG3, SMTNL2, BOD1, SPINT1, ASB4, FREY1, SEMA4F, BAZ1A, PARM1, TUT4, PSME2, FGF21, CPLX3, SBK1, ATP6V0A2, ALDH1A3, TTC3, SACK1D, EPS15, MAFB, ANGPTL8,
TEX19, HEATR6, RD3L, NSUN3, GPR149, FAM53B, CLTC, CDK18, SNX22, CYP24A1, LCMT2, ADAM28, LRRC42, KIFC3, FBXL8, GNAI2, C17orf100, PANK2, GNG8, PAG1, MET, SCPEP1, NCEH1, WNT10B, TYW1B,
SPOCD1, TSPYL1, BTN3A3, CEP152, TMEM65, NUP153, TAF8, PHF1, BRD10, XRCC2, SLCO3A1, MFSD8, ANKRD18B, CAPN8, ZNF551, ZFYVE19, GFRA3, AOC3, SCARA3, DPYSL2, ADAMTS5, DUSP4, ZNF200, PLB1, COX5A,
LRRC32, SLC49A4, CMTM8, INPP5D, NUP35, DYNLT4, ULBP1, CTPS1, CSF3, GRIPAP1, CCDC61, RBM3, VAMP8, ZNF587, ZNF621, CNOT2, SH3D19, NCAPG2, CLDN1, LRRC8B, TPP1, SMPD1, CCDC30, NSG2, FPR1,
SLC4A3, UBN1, USH1C, MCCC1, C2CD2L, CFAP99, ZNF250, NPHP4, PSME3IP1, KIF5C, CTHRC1, C17orf107, MTARC2, BTD, ATF7-NPFF, COMMD3-BMI1, AURKA, CRACD, CHMP3, METTL23, TLDC2, MESP1, NEK4, RBM15, DPY19L1,
TBX20, ZFTA, RASSF8, FKBP1B, PLEKHH2, UBXN8, VKORC1, METTL2B, RNF145, PPM1L, CUL4B, CNP, C1orf232, ITGAM, SLC35E4, STARD3, MS4A13, TMEM177, ZNF865, CYP4F3, CXCL9, RPE, RNASE8, PFKP, SASH3,
PHB1, C10orf55, SNX27, EPC2, SND1, STIMATE-MUSTN1, SSU72, CDH7, HSBP1L1, MAPK13, ELP1, COL25A1, E2F8, TBPL1, B4GALT7, C1orf141, ZNF649, CMPK1, SYN2, RNASEH2A, INSIG2, RINL, C14orf132, MACROH2A2, NDUFAB1,
FGFR1OP2, PBX4, EFR3B, FAP, TTC12, ETV3, LRP10, C6orf47, TTF1, SLC7A1, NDUFA8, IFT70A, TANGO6, GPR84, SP2, COL7A1, PTTG1, PEX13, BRD3, ABCA1, TRMT2A, RBKS, NPL, ONECUT2, LYSMD1,
SMURF1, TAF1A, FAM216B, DYNLT1, SLC2A11, HSPA5, CEP41, TMEM214, TSHZ1, VTA1, RLIM, GPR55, RFC4, SP7, SF1, ALS2CL, ARHGEF12, METTL5, NEO1, SETD1A, PROK1, PCBP1, PSMD8, TMEM109, CCDC62,
ABAT, EDEM1, PRDX5, ACAA1, ERICH1, MICU1, CDK8, STAG2, SERINC1, MRGPRX2, CNOT12, DSP, PEF1, TNFRSF1A, SPC24, NUCKS1, SLC27A3, C8orf44, CFAP161, ALDH6A1, TMEM263, OCIAD2, SPRYD3, PPIL1, RREB1,
ATM, SIRPB1, R3HCC1L, MED11, ADCY6, TATDN3, ZBED8L, DUOX1, PCGF6, DCLK1, ATP6V0B, ZNF81, NME7, MIR1915HG, TOMM6, C9orf40, SNRPG, MT1E, ARF1, TAB3, STK35, STAMBP, ACTN2, ZNF431, POLR3A,
TBL2, MAPRE1, DUS4L, FBXO6, DMAP1, TARS2, ATP2B4, RTEL1, GPBP1, ZNF749, TSPAN16, DEF8, IL11RA, LRRC59, HOXC9, IRF4, ZNF324, TPSG1, OSGEPL1, CENPS-CORT, HCCS, ZNF836, CCR7, AP5Z1, TMEM231,
DDX28, TMEM167A, CAPN12, RABGGTB, CCDC51, CCER2, TRMT10C, PTPRCAP, C11orf42, ZNF107, FER, RCAN3, SLC45A1, ZNF264, C20orf141, ARHGAP19, CTR9, OOSP3, LSM3, HEBP1, MAST4, ZCCHC12, RWDD3, GNB2, AP3S2,
PCK2, C5orf63, SPAAR, EEF1E1-BLOC1S5, MANEAL, SLC25A25, TGIF1, MRPS6, BLID, CYP4F11, MTMR1, SEPTIN9, C1orf185, AFG3L2, MYMX, GIPC1, LPAR2, HFM1, CZIB, TANGO2, AFG2A, ZPR1, DENND6A, TRIM16L, GFPT2,
UBE3D, SMYD5, ATP6V1H, CRNKL1, ATG10, TPPP, ZNF804A, ZFP42, DEDD, HSPA1A, LTB4R, NSUN4, RAG1, TMEM192, RHCG, MTM1, KITLG, ABHD12, CTTN, RTL8A, PROKR1, POLR2E, FFAR3, MRPL47, DSCC1,
SFTPA2, PLA2G2C, TXNDC9, CHLSN, PPP3R1, ARMC7, SACK1E, PAXX, COMMD8, ARPC5L, KANSL3, STRN4, BTBD6, PLA2G2E, JAG2, NUP54, CYB5A, CLIC3, AVIL, FRG1, MTR, CHMP4C, EML5, HSD17B13, DHX37,
SF3B5, GRHL3, ACTA1, PTPMT1, FBXL12, ADGRG1, IFTAP, CDK2AP2, PHTF2, SYNPO, TIMM44, NIM1K, ANKRD39, SUPT3H, DCTN1, SNRNP27, NOP14, DOCK4, RANBP2, TTI2, G3BP1, INPP4A, FLVCR2, FBL, OSER1,
HAUS2, DDRGK1, R3HDM2, KLHL25, ATMIN, TRBV7-3, USP43, HNRNPK, IL17RA, SLK, UEVLD, PCNX2, CTIF, CSPG4, FBXO7, TRIM22, CISD1, NONO, ADO, GSTK1, WSB2, DNAJC19, ALG3, APH1A, PIH1D2,
TRAV38-1, PLPBP, ACAT1, XRN1, SLC66A1, TPRG1, ACTR3, RFX7, MTFMT, BAG1, RPS26, ZNF24, ERVK3-1, GRSF1, CA8, UBAC1, STMN1, SORBS1, EFNA5, RXRB, PIAS2, IP6K1, MSRB3, H2BC9, WIPI2,
PADI6, CENPK, ACBD3, TCF12, ZKSCAN2, NOA1, BBS5, PRPSAP1, ENTPD7, PTPN6, ANKRD6, ETF1, IL20, TBC1D16, OPA1, ASNS, MSGN1, ZNF227, CCDC74A, FAM114A2, CIRSR, MRRF, HLA-B, SOHLH2, STX16,
ASPHD1, TOX, ANKRA2, RABL6, ROCK1, QRFP, S100A5, MYOM1, WFDC8, ELK3, ANKRD42, KRT75, INIP, PABIR3, ZNF35, ZC3H10, NFRKB, ZBTB34, SIRT3, VKORC1L1, BFSP1, TAFA3, HINT1, HAUS1, ATP1A3,
FLOT1, PIM2, CWC27, JADE2, MAP3K13, P3H4, SNX17, SART3, USP47, WTAP, ARHGAP29, USP37, RELL2, VPS28, SLC17A7, AMPD1, TXLNG, P2RX5, SLC35E1, ZNF710, THAP9, ITGA3, CAPN2, TNK2, SLC25A53,
HOXA9, UBE2L5, GK5, ZNF319, PIK3AP1, NSUN2, BCCIP, C5orf46, MTA1, ADCK2, TOGARAM1, PPP2R2A, WWTR1, SULT1A1, TRPA1, MAGT1, USP7, SEC23A, CD320, F2R, NR2C2AP, RNLS, CHERP, CFAP43, POLR1C,
TTN, IL23R, TRAJ30, WFIKKN2, CCDC85C, CACFD1, FSD2, PXN, ABI3BP, SCD, SERPINE2, GRK4, RAB29, PRKAA1, KLHL21, C11orf21, ELOF1, EVI2B, NAGPA, RNF216, BKGD, SRPRB, ZNF622, TRIP12, GUK1,
MT4, RAMAC, RUVBL2, GPR141, VCAN, F5, TMEM165, CCN3, GMPS, KPNB1, CNRIP1, ZNF737, CACYBP, ANKRD65, POLE2, PLA2G4D, UQCRC1, TANC2, SEMA3B, XPO6, SPG11, PCNT, RPP25L, MTNAP1, ZNF100,
ATP5MJ, RARA, FEN1, EPHB6, JAM2, ADGRE5, WNT10A, ISOC1, SDR42E1, FSIP1, RBP5, CACNA1C, ZNF205, B3GAT1, MEIG1, WFDC3, MCOLN1, TUBB4B, FHIP2B, CFAP46, MAP3K15, PECAM1, TPCN2, NUBPL, RSPH9,
FOXB1, C2orf76, PFDN4, DGKG, TC2N, ZNF30, TMEM256, LGALS9, PFKFB1, CCDC148, KPNA5, RPS29, CFAP36, PGD, SYNJ2BP-COX16, PDSS2, FRK, HSF1, CUEDC2, CACNB1, DUSP18, GPR173, C21orf58, AMIGO1, RCN2,
FRAT2, SRPK3, KLHL24, FGL2, COPS9, NFKBIE, SGPP2, IPCEF1, PDS5B, METTL9, RPL29, ANKRD13C, SLFN13, GNG2, PLAAT5, RIOX1, GOT1L1, GALNT3, SYT12, SMIM35, FAF2, ZNF429, DDX19B, EPHA10, PALLD,
PHF10, CAV1, OMG, POGZ, BDH1, PSG11, PLEKHO2, EEF1AKMT2, ZFP36, PSMG2, ZC3HAV1, C1orf210, LYAR, KDM5B, PIBF1, SSNA1, LEMD1, RTBDN, VAV2, ZC3H12A, UGT2B7, HUS1, RRAGB, TMEM97, FOXM1,
TMTC4, AKNA, H2AZ1, CNOT4, IMMT, ANKRD24, ARHGAP32, DGCR6L, MPV17L2, FASTK, ZFP30, NOPCHAP1, DCSTAMP, OMA1, XPO7, H1-3, SLC12A4, RNF6, RPN2, EDRF1, PIK3CA, GOLGA8A, WHR1, RNPEP, ZNF501,
ATF7IP, PBX1, AP3S1, PDCD6IP, MYO10, RAP1GAP2, PRDM1, TM9SF2, LYPD1, TNFRSF1B, HEMK1, SPATS2, EFNB2, ENPP5, PANK1, TAF9, IMPA1, PARD6A, DENND1B, SFTPA1, C16orf54, FUT3, GRB10, LINC03040, BRD7,
NDUFS8, AURKAIP1, HOXB9, SOCS6, ACSBG2, ZFPM1, COLGALT2, SLC33A2, TRMT61A, ZNF655, CDIP1, ACKR2, C11orf24, TMEM54, MYL6, SMYD1, DAD1, DHRS11, NDUFAF4, NOP9, TUBB8, MIB1, HAVCR2, SOX18, PIGW,
DDX1, CHI3L1, MRS2, ZNF587B, PRPH, TBL1X, HMSD, DNAH14, RGS5, PDCD5, RAB14, CDC20, SLC6A17, TMEM123, YKT6, GLTP, SPATA7, SPIRE2, DLL4, IFT70B, CLN3, ZC3H14, KCTD4, DPH3, ZNF519,
TXN, WSB1, TOP2B, RIMKLB, MRPL52, PSMD5, ANKS1A, WDR83, CEBPG, VAX2, CAMSAP3, NUCB2, RSAD1, FBXO34, SLC38A11, FGD6, PSTPIP2, POLD4, PINX1, C8orf33, SPRED2, IFT172, DNAI4, H2AC20, STK33,
RAMP2, FYB2, LEPR, MAGEA10, CARS1, MRFAP1, CDC73, F2, TGFB2, GARS1, TMEM70, PFN2, TFIP11, VMA22, CEND1, RPS20, TACC1, KCNK1, EFNB3, CEP126, ENHO, TGFB3, ZBTB22, KIF5A, B3GNT5,
BEND4, CCDC140, SDHA, ANAPC13, SELENOI, PAXBP1, DNAJC21, APOO, NMB, ZNF155, CLDN4, ERGIC3, TARS3, ANKHD1, RNFT1, TENM4, PDLIM1, PRKACA, COL9A1, GLIPR2, SLC50A1, SLC51B, SLC35B3, RAB3IL1, ARPIN-AP3S2,
H2AZ2, AANAT, BIRC7, ACSL3, TIFA, AHCYL1, GPER1, CEP57L1, TTLL13, ADAMTSL4, DBNDD1, BICRA, SAXO2, TMCC2, ZIC1, IARS2, RIC8A, NSMAF, PRRG1, LRRC10B, PRP4K, PSG1, ANKAR, USP42, FOXJ2,
DSC2, DCUN1D5, MRC2, SEPTIN7, YARS1, ELOVL5, HRCT1, TRMT44, MINPP1, SYTL3, CARD8, THBD, NPTX2, COX6B1, PTGES3, ADD3, ZMAT1, USP34, POLG2, TPH2, LRRD1, PBX2, GATA5, MYD88, MRM1,
CENPL, MRPL41, DEPDC4, NPAT, SAMHD1, USP1, RFX1, PIGF, PEX5, MCC, SNAPC3, SCN5A, RALGPS1, COPS8, LRRC28, SLC7A2, GCN1, PIM1, RASGEF1B, EFCAB11, DPP9, ART4, PIP4K2A, ZNF416, CFAP45,
CCR4, LRRIQ3, BCL6B, COIL, ATG16L1, ANKFY1, SELL, TRAF3IP3, LHFPL2, BTRC, PCTP, AKR1D1, GPR63, MDP1, SHF, WASL, PELO, CXCR3, DNAH17, SEL1L, PTTG1IP, NPR1, ZNF420, TM4SF19, CLCC1,
ZNF672, CST9, ZNF678, PPIL6, TRIM56, ELP3, ZNF423, LRRC8E, TNF, KIAA0408, FRAS1, CTSO, GPR37, ANGPTL4, FOXK2, SLC41A3, IL1R2, UBE2D3, MAPRE3, SCTR, CEP44, MNMIP1, RMDN2, UBR7, MYADM,
ATP2B3, PHF13, C16orf86, KCNA2, YPEL2, UNC50, GPX8, ACP7, GNA12, ZGLP1, RPS6KA4, TMEM17, TAF1B, PIEZO2, CENPB, SMAGP, REST, AMD1, BID, SDAD1, LAMC2, ALPK1, MALSU1, MRPS16, SH3PXD2A,
MND1, COQ10A, BAD, COPS7B, AFF1, TRAPPC10, DST, P4HA2, FLT3LG, MOSPD3, MMUT, DDX39A, SNX7, OSBP, FAM110A, PLVAP, DCTD, WDR13, ZNF19, ACE, PIGN, BEX2, NEURL4, NOS1AP, TINCR,
GPRIN2, TRIM72, RUNX3, ELP5, TAF7, CSTB, BCL2L11, ACBD5, WNT2B, NCBP1, IGLV1-47, NUDT14, PRMT9, TTC1, AGO1, C1orf50, TRAJ32, ISY1, MASTL, HEATR5A, ZNF616, NUP93, IDH3B, GALNT4, ZNF407,
SLC4A8, NPM2, RCC1L, TPBG, LPAR5, SYTL1, ADAM11, KIAA1586, ARHGEF18, RPL41, NDUFA13, MIPOL1, EBF1, CANX, BCL2L2, DPP10, BASP1, ADD2, VPS9D1, CCDC43, ANKRD10, ELMOD1, RIC1, ABCB6, ATP5MC2,
CYGB, TAF11, DRC7, PPP4R1, MPHOSPH10, ZNF516, TXN2, ZNF408, SBDS, CGREF1, ZNF138, SCG2, DNAH2, CEACAM20, OAZ2, FAM229B, ATP9B, ARHGAP15, NDUFS4, GATC, CCDC167, ZNF571, EFL1, DYNC1I2, TRGJP
